# positive regulation of mitochondrial fission

Organism: Gallus gallus
Source: Gene Ontology annotations
Aspect: biological process
Evidence codes: IBA biological aspect of ancestor; IEA electronic annotation

Any process that increases the rate, frequency or extent of mitochondrial fission. Mitochondrial fission is the division of a mitochondrion within a cell to form two or more separate mitochondrial compartments.

Genes annotated directly (6):
- MIEF1 (mitochondrial elongation factor 1): involved in, IBA; IEA
- MIEF2 (mitochondrial elongation factor 2): involved in, IBA; IEA
- MUL1L (mitochondrial E3 ubiquitin protein ligase 1 like): involved in, IBA
- MUL1 (mitochondrial E3 ubiquitin protein ligase 1): involved in, IBA; IEA
- PGAM5 (PGAM family member 5, mitochondrial serine/threonine protein phosphatase): involved in, IBA
- PINK1 (PTEN induced putative kinase 1): involved in, IBA

Genes annotated directly: involved in, IEA (11):
- MARCHF5 (membrane associated ring-CH-type finger 5)
- VPS35 (VPS35 retromer complex component)
- AURKB (aurora kinase B)
- DNM1L (dynamin 1 like)
- BNIP3 (BCL2 interacting protein 3)
- SPIRE1 (spire type actin nucleation factor 1)
- MISO1 (mitochondrial inner membrane subdomain organizer 1)
- MFF (mitochondrial fission factor)
- RALA (RAS like proto-oncogene A)
- MCU (mitochondrial calcium uniporter)
- RALBP1 (ralA binding protein 1)

Identifier: GO:0090141
Synonyms: positive regulation of mitochondrial division
Parent terms: is a positive regulation of organelle organization; is a positive regulation of developmental process; is a regulation of mitochondrial fission
Regulates: positively regulates mitochondrial fission
